Organism: Homo sapiens
Source: miEAA, NPInter mature

microRNAs (1):
hsa-miR-181b-3p

microRNA set: FAMLF
